Skeletal Dysplasia_Fetal
Homo sapiens, PanelApp Australia gene panels (green: diagnostic grade; amber: borderline; red: low evidence)

This panel was developed and used by the Melbourne Genomics Perinatal Autopsy Flagship. It is maintained by VCGS. It contains genes associated with conditions primarily affecting bone and cartilage that present prenatally. Please consider the larger Fetal Anomalies and Skeletal Dysplasia panels, or other specific panels such as Growth Failure, Craniosynostosis, Radial ray abnormalities, Polydactyly or Limb and Digital Malformations depending on the clinical presentation.

Parent terms: is a Skeletal disorders

Genes on the panel (158):
- TNFRSF11A: green, (biallelic; Osteopetrosis, autosomal recessive 7 - MIM# 612301) PMID:18606301 PMID:32048120
- WNT1: green, (unknown)
- ZMPSTE24: green, (biallelic; Mandibuloacral dysplasia with type B lipodystrophy, MIM# 608612; MONDO:0012074) PMID:11923874 PMID:22718200
- CYP26B1: green, (biallelic; Craniosynostosis with radiohumeral fusions and other skeletal and craniofacial anomalies - MIM#	614416)
- DYNLT2B (dynein light chain Tctex-type 2B): green, (unknown)
- WDR19: green, (unknown)
- SP7: red, (biallelic; Osteogenesis imperfecta, type XII, MIM# 613849)
- GDF5: green, (both monoallelic and biallelic (but biallelic mutations cause a more severe disease form); Grebe type chondrodysplasia (MIM#200700); Du Pan syndrome (MIM#228900)) PMID:33333243
- INPPL1: green, (unknown)
- DYNC2LI1: green, (unknown)
- COG1: red, (biallelic; Congenital disorder of glycosylation, type IIg - MIM#611209) PMID:16537452 PMID:19008299
- EVC2: green, (unknown)
- COL11A2: green, (both monoallelic and biallelic; Fibrochondrogenesis 2, MIM# 614524; Otospondylomegaepiphyseal dysplasia, autosomal recessive, MIM# 215150)
- SLC35D1: green, (unknown)
- RNU4ATAC: green, (biallelic; Microcephalic osteodysplastic primordial dwarfism, type I, MIM#210710; Roifman syndrome, MIM#616651)
- DLL3: green, (biallelic; Spondylocostal dysostosis 1, autosomal recessive, MIM# 277300) PMID:10742114 PMID:12746394
- ACAN: green, (both monoallelic and biallelic (but biallelic mutations cause a more severe disease form); Spondyloepimetaphyseal dysplasia, aggrecan type, OMIM# 612813; Short stature and advanced bone age, with or without early-onset osteoarthritis and/or osteochond) PMID:24762113 PMID:27870580
- KIF5B: green, (monoallelic; Kyphomelic dysplasia, Itai-Ikegawa type, MIM# 621644) PMID:35342932
- DNMT3A: amber, (monoallelic; Heyn-Sproul-Jackson syndrome, MIM# 618724) PMID:30478443
- DVL1 (dishevelled segment polarity protein 1): green, (monoallelic; Robinow syndrome, autosomal dominant 2 (MIM#616331)) PMID:25817014 PMID:25817016
- AGPS: green, (biallelic; Rhizomelic chondrodysplasia punctata, type 3, MIM#600121)
- CFAP410 (cilia and flagella associated protein 410): green, (biallelic; Spondylometaphyseal dysplasia, axial, MIM# 602271) PMID:26974433 PMID:27548899
- B4GALT7: green, (biallelic; Ehlers-Danlos syndrome, spondylodysplastic type, 1-MIM#130070) PMID:31278392
- RAB34 (RAB34, member RAS oncogene family): green, (biallelic; Orofaciodigital syndrome 20, MIM#620718)
- WNT5A: green, (monoallelic; Robinow syndrome, autosomal dominant 1; OMIM# 180700) PMID:17256787
- IFITM5: green, (unknown)
- MMP13: red, (monoallelic; Metaphyseal anadysplasia 1 (MIM#602111)) PMID:19615667 PMID:24781753
- HHAT: green, (biallelic; Nivelon-Nivelon-Mabille syndrome	600092) PMID:33749989
- FGFR2: green, (unknown)
- ACP5: green, (biallelic; Spondyloenchondrodysplasia with immune dysregulation, OMIM# 607944) PMID:26854080 PMID:26951490
- CCN2: amber, (biallelic; Kyphomelic dysplasia MONDO:0008881) PMID:39506047
- KIAA0753 (KIAA0753): green, (biallelic; Short-rib thoracic dysplasia 21 without polydactyly - MIM#619479; ?Orofaciodigital syndrome XV - MIM#617127)
- PEX7: green, (unknown)
- MEOX1: green, (biallelic; Klippel-Feil syndrome 2, OMIM:214300; Klippel-Feil syndrome 2, autosomal recessive, MONDO:0008958) PMID:24073994 PMID:23290072
- MESP2: green, (biallelic; Spondylocostal dysostosis 2, autosomal recessive (MIM#608681)) PMID:18485326
- GPC6: green, (biallelic; Omodysplasia 1 - MIM#258315)
- IFT122: green, (biallelic; Cranioectodermal dysplasia 1, MIM# 218330; MONDO:0021093) PMID:20493458 PMID:23826986
- TRPV6: green, (unknown)
- CUL7: green, (biallelic; 3-M syndrome 1 - MIM#273750; Yakut short stature syndrome) PMID:20301654 PMID:26850509
- GSC: green, (biallelic; Short stature, auditory canal atresia, mandibular hypoplasia, skeletal abnormalities - MIM#602471)
- SOX9: green, (unknown)
- CRTAP: green, (biallelic; Osteogenesis imperfecta, type VII MIM#610682) PMID:21955071 PMID:19846465
- SLC26A2: green, (unknown)
- FZD2: green, (monoallelic; Omodysplasia 2, OMIM #164745)
- ERI1: green, (biallelic; Spondyloepimetaphyseal dysplasia, Guo-Salian type, MIM# 620663) PMID:37352860
- NBAS: green, (biallelic; Short stature, optic nerve atrophy, and Pelger-Huet anomaly - MIM#614800) PMID:33042920
- LIFR: green, (unknown)
- WDHD1: green, (biallelic; microcephalic osteodysplastic primordial dwarfism, MONDO:0000060) PMID:41962535
- MESD: green, (biallelic; Osteogenesis imperfecta, type XX, MIM#	618644) PMID:31564437
- TAB2: green, (monoallelic; Mitral valve disease, cardiomyopathy, short stature and hypermobility, Noonan syndrome-like; Congenital heart defects, nonsyndromic, 2 (MIM#614980)) PMID:34456334 PMID:36000780
- FGFR1: green, (monoallelic; Osteoglophonic dysplasia-MIM#166250) PMID:16470795 PMID:15625620
- ALG3: green, (biallelic; Congenital disorder of glycosylation, type Id - MIM#26126960) PMID:26126960 PMID:34441372
- PPIB: green, (unknown)
- COL2A1: green, (monoallelic; Collagenopathy type 2 alpha 1, MONDO:0022800)
- TCTN3: green, (unknown)
- GNPTAB (N-acetylglucosamine-1-phosphate transferase subunits alpha and beta): green, (biallelic; GNPTAB-mucolipidosis MONDO:0100122; Mucolipidosis II alpha/beta, MIM# 252500) PMID:20301728
- FLNA: green, (unknown)
- TMEM38B: green, (unknown)
- TRPV4: green, (unknown)
- SLC10A7: green, (biallelic; Short stature, amelogenesis imperfecta, and skeletal dysplasia with scoliosis - MIM#618363) PMID:30082715
- MATN3: green, (biallelic; Spondyloepimetaphyseal dysplasia, Borochowitz-Cormier-Daire type, MIM# 608728) PMID:31724101 PMID:32025536
- SHOX: green, (monoallelic; Leri-Weill dyschondrosteosis, MIM# 127300; Langer mesomelic dysplasia, MIM#249700) PMID:29330548
- IFT43: green, (unknown)
- FLNB: green, (unknown)
- PCNT: green, (biallelic; Microcephalic osteodysplastic primordial dwarfism, type II - MIM#210720) PMID:34978779
- HES7: green, (unknown)
- COL1A2: green, (both monoallelic and biallelic; Combined osteogenesis imperfecta and Ehlers-Danlos syndrome 2, MIM# 619120; Ehlers-Danlos syndrome, arthrochalasia type, 2, MIM# 617821)
- DHCR24: amber, (biallelic; Desmosterolosis, MONDO:0011217)
- PTH1R (parathyroid hormone 1 receptor): green, (unknown)
- POP1: green, (biallelic; Anauxetic dysplasia 2, OMIM:617396; Anauxetic dysplasia 2, MONDO:0054561) PMID:21455487 PMID:27380734
- LTBP3: green, (monoallelic; Geleophysic dysplasia 3	- MIM#617809)
- EN1: green, (biallelic; ENDOVE syndrome, limb-only type, MIM# 619217; ENDOVE syndrome, limb-brain type, MIM# 619218) PMID:33568816
- GPX4: green, (biallelic; Spondylometaphyseal dysplasia, Sedaghatian type-MIM#250220)
- SERPINH1: green, (unknown)
- NANS (N-acetylneuraminate synthase): green, (biallelic; Spondyloepimetaphyseal dysplasia, Camera-Genevieve type-MIM#610442; NANS-CDG) PMID:34163424
- CTSK: green, (biallelic; Pycnodysostosis - MIM#265800)
- CHST3: green, (biallelic; Spondyloepiphyseal dysplasia with congenital joint dislocations-MIM#143095) PMID:15368507 PMID:17618475
- PLS3: green, (unknown)
- NEK9: red, (biallelic; Lethal congenital contracture syndrome 10, MIM#	617022; Skeletal dysplasia) PMID:26908619 PMID:21271645
- EVC: green, (unknown)
- ALG9: green, (biallelic; Congenital disorder of glycosylation, type Il, MIM#608776; Gillessen-Kaesbach-Nishimura syndrome, MIM# 263210) PMID:28932688 PMID:25966638
- CCDC8: green, (biallelic; 3-M syndrome 3 - MIM#614205) PMID:21737058
- XYLT1: green, (biallelic; Desbuquois dysplasia 2, MIM# 615777; Baratela-Scott syndrome) PMID:35081921 PMID:30554721
- FAM111A: green, (unknown)
- GLI3: green, (unknown)
- OFD1: green, (unknown)
- IFT52: green, (unknown)
- SERPINF1: red, (unknown)
- TBX6: green, (biallelic; Spondylocostal dysostosis 5, 122600) PMID:8954725 PMID:20503311
- GNPNAT1: green, (biallelic; Rhizomelic dysplasia, Ain-Naz type, MIM#619598) PMID:36097642 PMID:35427807
- FKBP10: green, (unknown)
- FGFR3: green, (unknown)
- MBTPS1: green, (biallelic; Spondyloepiphyseal dysplasia, Kondo-Fu type - MIM#618392) PMID:32857899 PMID:32420688
- FAM20C: green, (unknown)
- B3GAT3: green, (biallelic; Multiple joint dislocations, short stature, craniofacial dysmorphism, with or without congenital heart defects -MIM#245600) PMID:26754439 PMID:31988067
- CANT1 (calcium activated nucleotidase 1): green, (biallelic; Desbuquois dysplasia 1, MIM# 251450)
- NKX3-2: green, (biallelic; Spondylo-megaepiphyseal-metaphyseal dysplasia (MIM#613330)) PMID:20004766 PMID:29704686
- PAM16: green, (biallelic; Spondylometaphyseal dysplasia, Megarbane-Dagher-Melike type, OMIM # 613320) PMID:24786642
- FUZ: green, (biallelic; Ciliopathy_MONDO_0005308, FUZ-related; skeletal ciliopathy)
- ARSL: green, (x-linked; Chondrodysplasia punctata, X-linked recessive, MIM# 302950)
- DMRT2: green, (biallelic; Spondylocostal dysostosis 7, autosomal recessive, MIM# 621523) PMID:29681102
- DVL3: green, (monoallelic; Robinow syndrome, autosomal dominant 3-MIM#616894) PMID:25577943
- IFT140: green, (unknown)
- COL11A1: green, (both monoallelic and biallelic; Fibrochondrogenesis 1, MIM# 228520; Marshall syndrome, MIM# 154780)
- EXTL3: green, (biallelic; Immunoskeletal dysplasia with neurodevelopmental abnormalities - MIM#617425)
- WDR35: green, (unknown)
- IFT74: green, (biallelic; Jeune syndrome (MONDO:0018770), IFT74-related)
- CEP120: green, (biallelic; Short-rib thoracic dysplasia 13 with or without polydactyly, MIM# 616300) PMID:25361962 PMID:27208211
- DYNC2I2: green, (unknown)
- DYNC2I1: green, (unknown)
- MMP9: green, (biallelic; Metaphyseal anadysplasia 2 - MIM# 613073) PMID:19615667 PMID:28342220
- NSDHL: green, (unknown)
- HSPG2: green, (unknown; Schwartz-Jampel syndrome, type 1, MIM#255800; Dyssegmental dysplasia, Silverman-Handmaker type, MIM# 224410) PMID:38424183
- BPNT2: green, (biallelic; Chondrodysplasia with joint dislocations, GPAPP type-MIM#614078) PMID:34989141
- DDR2: green, (biallelic; Spondyloepimetaphyseal dysplasia-short limb-abnormal calcification syndrome, MONDO:0010077)
- SMARCAL1: green, (biallelic; Schimke immunoosseous dysplasia (MIM#242900)) PMID:15523612 PMID:20301550
- FIG4: green, (biallelic; Yunis-Varon syndrome - MIM#216340) PMID:31094135 PMID:24088667
- LRP5: green, (unknown)
- BMP1: green, (biallelic; Osteogenesis imperfecta, type XIII , MIM#614856) PMID:25402547 PMID:22052668
- PLOD2: green, (unknown)
- GNPAT: green, (unknown)
- MNX1 (motor neuron and pancreas homeobox 1): green, (monoallelic; Currarino syndrome, MIM# 176450) PMID:32571425 PMID:33836786
- CREB3L1: green, (biallelic; Osteogenesis imperfecta, type XVI, 616229) PMID:24079343 PMID:28817112
- BMPER: green, (biallelic; Diaphanospondylodysostosis, MIM#608022) PMID:20869035 PMID:30006055
- ZSWIM6: green, (monoallelic; Acromelic frontonasal dysostosis - MIM#603671)
- P3H1: green, (unknown)
- LBR: green, (unknown)
- TBX15: green, (biallelic; Cousin syndrome - MIM#260660) PMID:19068278 PMID:24039145
- RMRP: green, (biallelic; Anauxetic dysplasia 1, MIM#607095)
- SMAD4: green, (monoallelic; Myhre syndrome - OMIM#139210; MONDO:0007688) PMID:28406602
- COL1A1: green, (monoallelic; Caffey disease, MIM#114000; Ehlers-Danlos syndrome, arthrochalasia type, 1, MIM#130060) PMID:12362985 PMID:28956891
- LFNG: green, (biallelic; Spondylocostal dysostosis 3, autosomal recessive, MIM#609813) PMID:9690472 PMID:16385447
- KIF7: green, (unknown)
- IFT81: green, (biallelic; Short-rib thoracic dysplasia 19 with or without polydactyly, MIM# 617895) PMID:27666822 PMID:37427975
- IFT172: green, (unknown)
- IHH: green, (both monoallelic and biallelic (but biallelic mutations cause a more severe disease form); Acrocapitofemoral dysplasia - MIM#607778; Brachydactyly, type A1 - MIM#112500)
- LONP1: green, (biallelic; CODAS syndrome - MIM#600373)
- NPR2 (natriuretic peptide receptor 2): amber, (biallelic; Acromesomelic dysplasia 1, Maroteaux type - MIM#602875) PMID:31555216 PMID:16384845
- DHCR7 (7-dehydrocholesterol reductase): green, (biallelic; Smith-Lemli-Opitz syndrome, MIM#270400)
- NEK1: green, (unknown)
- IFT80: green, (unknown)
- HYLS1: green, (biallelic; Hydrolethalus syndrome (MIM#236680)) PMID:15843405 PMID:18648327
- ALPL: green, (biallelic; Hypophosphatasia, infantile MIM# 241500) PMID:19500388 PMID:23688511
- DONSON: green, (biallelic; Microcephaly, short stature, and limb abnormalities, MIM# 617604; Microcephaly-micromelia syndrome, MIM# 251230) PMID:28191891 PMID:28630177
- ROR2: green, (biallelic; Robinow syndrome, autosomal recessive - MIM#268310) PMID:20301418 PMID:31617258
- POC1A: green, (biallelic; Short stature, onychodysplasia, facial dysmorphism, and hypotrichosis, MIM#614813) PMID:31630891 PMID:31630891
- SBDS: green, (unknown)
- TTC21B: green, (unknown)
- DYNC2H1: green, (unknown)
- KIAA0586: green, (biallelic; Joubert syndrome 23 MIM#616490; Short-rib thoracic dysplasia 14 with polydactyly MIM#616546) PMID:26096313 PMID:26166481
- ADAMTSL2: green, (biallelic; Geleophysic dysplasia 1-MIM#231050; Lethal short-limb skeletal dysplasia Al-Gazali type (OMIM %601356)) PMID:20301776 PMID:21415077
- CSPP1: green, (biallelic; Joubert syndrome 21, MIM# 615636; MONDO:0014288) PMID:24360808 PMID:24360803
- B3GLCT: green, (biallelic; Peters-plus syndrome-MIM#261540) PMID:23161355
- EBP: green, (unknown)
- SLC29A3: green, (biallelic; Histiocytosis-lymphadenopathy plus syndrome - MIM#602782) PMID:16155931
- TRIP11: green, (biallelic; Achondrogenesis, type IA, MIM# 200600) PMID:20089971
- CILK1: green, (unknown)
- C2CD3: green, (biallelic; Orofaciodigital syndrome XIV, MIM# 615948; MONDO:0014413) PMID:24997988 PMID:26477546
